negative regulation of oligodendrocyte apoptotic process (GO:1900142)
Homo sapiens, miEAA, GO Annotations indirect mature

microRNAs (9):
hsa-miR-124-3p, hsa-miR-1285-5p, hsa-miR-1304-3p, hsa-miR-3691-3p, hsa-miR-4257, hsa-miR-5008-5p, hsa-miR-5699-5p, hsa-miR-6847-5p, hsa-miR-874-5p
